positive regulation of transcription elongation by RNA polymerase II
Gallus gallus, Gene Ontology annotations

Any process that activates or increases the frequency, rate or extent of transcription elongation, the extension of an RNA molecule after transcription initiation and promoter clearance by the addition of ribonucleotides, catalyzed by RNA polymerase II.

Identifier: GO:0032968
Synonyms: positive regulation of RNA elongation from RNA polymerase II promoter; positive regulation of transcription elongation from RNA polymerase II promoter
Parent terms: is a positive regulation of DNA-templated transcription, elongation; is a regulation of transcription elongation by RNA polymerase II; is a positive regulation of transcription by RNA polymerase II
Regulates: positively regulates transcription elongation by RNA polymerase II
Aspect: biological process
Evidence codes: IBA biological aspect of ancestor; IEA electronic annotation; ISS sequence or structural similarity

Genes annotated directly (7):
- CDK9 (cyclin dependent kinase 9): involved in, IEA; ISS
- CDK13 (cyclin dependent kinase 13): involved in, IBA; IEA
- CDC73 (cell division cycle 73): involved in, IBA
- OCLN (occludin): involved in, IBA
- WDR82 (WD repeat domain 82): involved in, IEA; ISS
- ELL2 (elongation factor for RNA polymerase II 2): involved in, IBA
- CDK12 (cyclin dependent kinase 12): involved in, IBA; IEA

Genes annotated directly: involved in, IEA (7):
- CCNT1 (cyclin T1)
- PPP1CA (protein phosphatase 1 catalytic subunit alpha)
- SUPT5H (SPT5 homolog, DSIF elongation factor subunit)
- CTNNB1 (catenin beta 1)
- ZMYND8 (zinc finger MYND-type containing 8)
- PWWP2B (PWWP domain containing 2B)
- CCNK (cyclin K)
